Transcription factor: CDK7 (cyclin dependent kinase 7) (part 1 of 4)
Species: Homo sapiens
Database: TFLink, small- and large-scale evidence

Targets (11522):
ZC3H13, AADAT, GGA1, ZNF680, PPP1R15B, CCDC7, GRIK4, RPS27, PIERCE1, SRSF6, PARP9, SUOX, PTRH1, DENND6B, TMEM116, EAF1, WASF1, ESAM, ANKHD1-EIF4EBP3, SIPA1L3, EPM2A, PDSS2, RNF122, SLC39A6, RAD51D,
SMPD4, MSL2, LTAP1, PUSL1, ARAP1, KCNQ2, CEP57L1, SBK1, CDC6, MAF, ITPRIPL1, THTPA, KIRREL1, RAB9A, ZFY, FBXW2, EID2, LCMT2, EDRF1, WDR47, ALG5, TLCD4-RWDD3, AHNAK, HES7, DHX9,
MADD, AP1AR, ZFP62, ATP6V1F, AMDHD2, ITK, EPHB1, RILPL2, BMP4, CD5, BACE2, RABL3, LMBR1L, SBDS, GGH, SPR, TBKBP1, ARL5C, TARS2, SLC30A3, SBNO1, MTHFD1, ZCCHC9, HOXA13, ANKLE2,
AEBP2, RGS12, RBMX2, ATG16L1, GNPDA2, ZNF594, PIWIL4, ATP8B2, IL12RB1, IDH3B, RBFA, SYNGAP1, FAM241A, LIX1L, WHR1, CYP26A1, RNF44, TTBK2, PI4K2A, POC1B, NAB2, NDEL1, TAC3, PRPF6, SNAP47,
PXT1, DUSP18, POLR3GL, KCNK17, NUDT17, CTR9, TP53I3, S1PR5, RIBC1, ILF3, ALKBH7, DESI2, ZNF92, COPS3, METAP1D, GABPB1, IGF2, KCNH2, HP1BP3, C3orf49, PLPBP, ADAM11, UTP25, INO80E, GDF15,
EPHB3, CCL3L1, LSM14A, MTURN, CDV3, PYURF, CGGBP1, YJU2B, CLEC11A, RABGGTA, TYW2, DENND2B, DLGAP4, DNAJC16, KYAT1, ATAD3B, BECN1, STMN1, TACC3, AANAT, SLC35H1, TBC1D32, ITGA4, UBE2D4, EYA3,
CIAO1, ERC1, SESN1, LRSAM1, OSGEP, GID8, NOC3L, LSM6, SHOC2, NT5C2, ATF1, METAP2, SZRD1, ZDHHC9, RAB12, NPR2, ALDH3A2, SELL, CHD9, RANBP9, NAA80, SNX17, MAP2K6, CACNA1A, ZNRF1,
UBE2L6, NOL8, ANP32B, POLR2A, CPPED1, ABCA5, MXD1, RPL14, STOML2, ZNF652, PNP, ANKRD39, RETREG2, PPM1J, VAPB, MAPK8, DUSP22, VWDE, PIK3AP1, ARSG, SPSB3, CTSG, DST, ZNF276, SUMO2,
EXOC3, FLCN, TSPAN13, MCC, ZNF565, CBY2, CD48, TBC1D8, ATAD2, SEM1, RBM39, PRKCSH, EIF4H, PGBD1, IBA57, ERMARD, SLC14A1, MTR, CBY1, UAP1L1, UPP1, GNAI3, TMEM59, ZNF654, ODC1,
CYSRT1, PRF1, PACC1, PPP2R2A, SLIT3, TIMM10, TRAV14DV4, GSPT1, PGGT1B, MPC1, VPS28, IRX5, TRIM28, SEC23A, FYCO1, CCNJ, ORC3, MPP1, ZNF525, KIF13B, ARHGAP27, TNRC18, PRKAG1, RPS18, PEX6,
VMA21, RBSN, IDNK, NFE2L3, ST13, EPS15L1, BCL2L15, DEDD, DNAL1, PAPSS1, NDUFAF3, SLC26A2, CEP72, AMDHD1, SCAF11, STARD10, CCT6B, XYLB, CCNL1, CCL27, THUMPD3, ZNF530, ESYT2, H1-2, TINCR,
CSMD1, TSC22D4, EEF1AKMT2, AMD1, SMARCAD1, TMEM25, MAPRE3, CTSV, ALCAM, FAM124A, TIGAR, CNR2, DXO, ZNF26, NUP35, TRIM66, JUNB, XAB2, ZBTB44, PCNX3, WFDC10A, PDP2, SEPTIN1, SEC22A, RNF123,
RAB8B, NEK1, STAG2, PEAK1, ARID3A, CLPTM1, UFC1, STX4, XRCC5, SAC3D1, ZNF711, MET, CDC16, DEPDC1, H1-3, BTBD2, ANGEL1, CCAR2, ZNF396, ANKRD31, CIRSR, FBXO8, FCMR, PRPF3, RAPGEF3,
ARHGDIA, TMEM218, TMEM187, SPEN, RORC, AKAP13, CNP, NUP107, DHX16, AXIN2, COA4, COQ10A, B3GLCT, MS4A7, VTA1, SLBP, ITGA9, BCKDK, LINC03040, WDR82, CNOT10, KIAA0930, RHBDF2, CAMSAP1, PRMT2IP,
TPR, PPARA, FUNDC1, CPD, TUSC2, KLHL24, COPS7A, AUNIP, SYNPO2, MTIF3, ACP1, FBXO24, PML, B3GALNT2, TMEM79, KDM4D, HEXA, SNU13, ZNF605, YBX1, DCUN1D1, BCAS2, MRPL15, MICALL1, CDK2AP1,
CCR1, TXNRD3, INTS6L, AK7, PRUNE1, NKD2, TLR3, ROCK1, CHRNA6, MTNAP1, EPB41, SIK3, ZNF555, LARS2, HMOX2, ZNF44, EHBP1, RNASEH1, PFDN4, SOBP, CCDC28B, CYB5B, XPC, RNASEH2B, FLOT2,
TEDC1, CUL7, TMEM39B, STK36, LETM2, RPL35, USP6NL, S100PBP, MDM2, REV1, PRNT, AMIGO3, COPB2, COLEC11, ATP1A4, JADE3, POLD4, TFB2M, QTRT1, ARF6, CTBS, CCDC163, CBFA2T2, ATP5MF-PTCD1, AASDH,
ZNF697, TGIF2-RAB5IF, TOM1, NRM, ABHD4, BEST3, FBXL14, PCSK5, MTMR3, MACO1, UGGT1, DNASE1, NRN1L, TSPYL4, DELE1, EIF3J, TIGD7, SHCBP1, RFK, APOBR, SMC1B, STAP1, ZNF629, ACTMAP, NMT2,
UBE2A, VPS26B, COX14, PCIF1, FAM78A, ELOB, PTPN4, NOM1, TXK, RPL18, NECAB3, UBIAD1, MEIG1, MEA1, XRN1, PHKB, MPIG6B, CEP120, BTBD19, MINK1, SAMD9L, DNAJA1, SIX1, OSR2, HIRA,
HMGB1, ICMT, GOLGA7, CFAP92, EEIG1, KCTD20, CYP2U1, PPT1, POLR2F, DAB1, ERCC8, ARRDC1, HACL1, RNASEH2A, BRWD1, OSM, TIMM50, SUN2, AMPD3, VPS4A, PFKM, FCGRT, HNRNPC, DPM2, PRRT3,
DYNLT3, NKD1, TBC1D2B, FIMP1, RPL6, ADAMTS7, RAD51AP1, WDR5B, PRSS27, ZNF765, ARRDC3, CCDC82, RCN2, C19orf44, ZC3H8, CLIP2, CREB3L2, GALNT18, HHAT, CACNA1F, OAS2, VPS26A, IRF8, HSPA1A, IKBIP,
SBNO2, ACAT1, ZNF543, SLIRP, OXSR1, RPL23A, RPL8, EEF1AKMT4-ECE2, PCYT1A, SHKBP1, RRP1B, IL10RB, C8orf76, SFTPA2, KLC2, TPD52, DHX40, PRKAB1, HSPB6, ZMYND10, BAHD1, FUT4, TULP4, LMO4, NDST2,
PPP1R12C, KAT2A, NAA40, ARHGAP17, MUTYH, SRSF2, GAL3ST4, CENPP, GIT2, STAMBP, DCBLD2, C3orf38, TADA1, COL27A1, KCTD16, SKAP2, TP53INP1, CD47, SEMA4B, ARL13B, RLIM, DRC12, VAMP1, CCDC86, ISCA1,
POLR2L, FHL3, SELENOS, PPM1B, ROMO1, MARCHF3, OBSCN-AS1, RNF185, SLC7A11, TTC8, CFAP97D1, BEND3, CYP39A1, GAS1, ECHS1, TMCC1, GPN3, PPP2R1B, ACAD10, COA7, LNPEP, TRMO, TSTD3P, TRIP13, CEP70,
ACSL1, MYCL, AFF1, ERN1, OTUD1, MPP3, B3GNT7, LENG1, ACER2, MCEE, PIK3R3, TSLIG3C, BEGAIN, ARMC10, CLN3, STAT5B, KBTBD4, GATAD2A, DMXL1, ZNF827, MEX3B, TMED9, PLXNA2, EEF2KMT, CDC26,
RBM27, BRMS1L, TRABD, PITHD1, DNAJC7, ASRGL1, TMEM165, NIPSNAP3A, STK32B, PMM1, CCDC61, DCUN1D5, ZNF341, REXO5, ZCWPW2, ERH, ZNRD2, C9, LYL1, PARP15, WDR20, ADNP2, SECISBP2, STAT6, CRNKL1,
CDC5L, PCMTD2, MAGI3, KLF4, PPP1R13L, TRAV13-1, REPS1, SLC29A3, TARS1, ZNRF3, TMEM164, RPS23, STK11IP, HSD11B1L, IGBP1, BBLN, HEMGN, MED26, WFDC10B, ZHX3, C17orf67, SAMD8, NXPH3, DDX28, TRIOBP,
SLC41A3, EMSY, ZNF394, MAFF, TMEM232, TEX30, CRIPT, AP1S2, SNAPIN, FAM168A, PCBP2, UBXN8, MED20, DNAAF5, DDX3X, IGFBP6, KLHL11, UBR7, TMEM229B, VANGL1, ELP1, SYT11, METTL22, PLA2G12A, TOPORS,
TMEM123, RARA, GET1, FKBP7, PEX1, DDX39B, UROS, PDLIM7, EHD3, AP4M1, KAT5, MYEF2, TP53I11, RPL5, PKN1, TNFAIP8, TBX1, C1orf74, DVL2, HES4, ATF7-NPFF, USP12, PPP2CB, UIMC1, MAGED2,
RBM6, RFFL, VPS33B, PCNX1, KIF14, ZC2HC1C, MAP3K1, PIH1D1, SOCS4, SHB, ZNF567, CISD1, DCTPP1, ARHGAP26, ZNF780B, NPAT, ZNF691, ABCB8, HYAL3, LOC730098, SAP30L, MAP3K6, DIS3, NCAPD3, OXCT1,
LDHC, SYBU, JRKL, YEATS2, SNURF, C1GALT1C1, ASB4, PIK3IP1, NUBPL, NCKAP1, ZNF217, FAM174B, MATCAP1, ZDHHC14, RYK, HPRT1, BMP8A, MYL5, CD82, PLA2G4C, SLFN12L, NR2F1, EFNA3, MTFP1, SPTLC3,
STK4, CATSPERG, POP4, ACVR2B, ENAH, ST3GAL3, PIPOX, AMOT, CEMP1, MCMBP, TOP2A, NME3, MCM3, CRTC1, MRPL39, METTL3, BIRC5, RPP14, CAPNS1, GSDMA, NUDT7, HEATR5B, TULP3, CTC1, UBAP2,
LINGO1, KIDINS220, ARF3, PSMB7, ZNF585B, MED13, MED19, RBBP7, OGFOD3, REST, PPP6R1, PRPF38B, ERI2, GTPBP1, SGO2, NCKAP1L, ABCD2, IL23A, RPAIN, ANKRD54, BYSL, ZIC2, TEDC2, ZNF319, FLRT3,
GSTP1, CARF, PLOD1, HRH3, OR3A2, C9orf85, PLCL2, PTGR3, PLEKHA4, TMEM144, ASB16, ACSS2, HOXB7, KLHL42, E2F2, PTDSS1, ERLEC1, F2R, RAP1A, ZMYND12, ZNF397, GDI2, CANT1, BBX, NEURL1,
ESR2, NAPRT, CRABP2, ALAS1, POLRMT, ARHGAP24, ADD2, PPM1H, PRKAB2, SNAI3, LAMTOR1, C10orf90, CHLSN, STARD3NL, CD58, METTL26, ASNS, SMTN, PGM2L1, NDUFB10, CCDC40, CCND2, RTP4, TMEM216, FAM53A,
RANGRF, TMED8, SPAG4, KBTBD8, SKA3, TSHZ1, UBE2O, RAD18, ZNF689, FEM1A, TFAM, KIFAP3, H3C1, H2BC9, ZNF260, SNX33, SPCS3, IER2, MDN1, SEC61B, HORMAD2, GABRB2, SLC10A3, FADS1, FAM24A,
MACROD1, PRR5L, POGLUT1, CD34, CFLAR, COPS7B, PDK3, MAP4K4, PRKX, ADH5, CNN2, CIAO3, TXN2, RAB34, NUMA1, TAMM41, NEK11, NBEAL1, NYAP1, TXNDC11, ZNF17, ZNF329, GAS2, MORC2, PIMREG,
CRLF3, TDP1, RDH13, CEP68, PRPF8, TUB, RPS7, POT1, GNG3, PPM1L, CLTCL1, TRPV2, SMIM10L2B, ALDH9A1, GMFB, MRPS16, RAB40B, EIF4EBP3, ARHGEF18, FOS, PRDM8, OAF, SSR2, SCAPER, DNTT,
LAIR1, TMEM267, GET3, RING1, IL6, TSC22D3, TYROBP, C2CD2L, SNAPC2, RIC1, KCNJ4, CNOT4, TPST1, MBLAC2, ST3GAL4, POLL, MAP3K14, TRIM27, AGFG1, NSD2, RPN2, FGFR1, UCP2, APEX1, ZNF77,
PAIP2, ARHGAP19, PLIN3, LZTS1, CCR7, USP18, GTPBP8, ELOVL1, RASGEF1C, SLC41A1, BRMS1, RTCA, MED4, TARDBP, PTPRA, CYB5D1, USP37, NLK, PTRH2, CRHR1, BET1, KDM4B, RAB9B, CDC40, ABLIM3,
PWWP2A, PHF2, CREB3L3, MUC13, MAD2L1, RAB4A, DCLK3, GINS2, REEP4, NOL10, TMEM217, VAT1, CREBL2, WDR73, LRRC27, PROCA1, NCAPH2, YJU2, CFL1, KLF15, GATM, SETD3, TMEM38B, PIP4P2, ELMO2,
CAMK4, TTC3, TGFB1, APH1A, PACSIN2, SNRPD1, ADAT3, TTC19, NASP, IQCE, PDCD6IP, SLAMF6, TRBJ1-3, CEP112, THOC2, HADHA, OSBPL11, HS2ST1, DDOST, SDHA, SPHK1, HOMER2, ARHGAP10, ADIPOR2, IRF7,
PELI2, GTPBP10, ZNF548, UBA7, PYCR3, ZNF546, FASN, ZNF678, C2orf69, CD1D, VAV1, RANBP10, NSA2, INO80C, DDX39A, SMPD3, TNFRSF1A, ZNF10, STX7, C20orf96, OC90, LRRN3, BTN2A2, NFRKB, BRF2,
RRAGA, RAB30, RPLP0, ATF7IP2, PPP1R13B, TIA1, NBPF1, EMC1, COX6A1, UHRF2, RPS6KA2, GOLPH3L, SNX27, IGLL1, VPS35L, POLR3F, LACTB2, TRGV2, DPF3, PPP2CA, LDLR, ALG14, BRD8, PLRG1, ANLN,
NRF1, AK1, LAMTOR5, CARD19, GRINA, HPS6, FKBP11, METTL4, SENP8, KLF5, ADPRS, ZCCHC7, ABCB10, DEK, CUL4B, HGFAC, DYNC1I1, UBE3C, WNT2B, ZNF43, KATNAL2, KLRG1, REPIN1, BBS4, TMEM126B,
RUNDC1, ZSWIM1, CSTF2T, LPIN3, STK3, MTMR9, CD1B, ARL6, RNFT1, DESI1, DZANK1, NPRL3, ZSWIM7, GPR19, NPL, SLC25A11, CXorf58, POLA2, CECR2, ZNF566, PLEKHF2, DBI, RAB5A, FLNA, SNAI2,
HSD17B6, LCMT1, ALDOC, PRMT3, TAB1, EIF4A1, SEZ6L2, CALR3, SETBP1, PCBP3, PRKCB, SSBP4, KBTBD3, NDST3, RPUSD3, FHIP2A, ZNF843, DDX25, ZNF623, HBEGF, NUDT8, ATP6V1G2-DDX39B, COX19, RPL41, BAK1,
YME1L1, HSBP1L1, TRIM46, PIAS1, PPP6R3, KATNIP, USP35, WDR43, ORC5, IFI44, NECAP1, SLC25A32, DNMT3B, TMEM9B, AZIN1, POGLUT2, SLC25A1, MAFG, UQCC2, PRR36, OTUD4, RRP1, POLR3K, PNRC2, SEC24A,
ZBTB8A, SDF2L1, BTN3A2, RPRD1B, MEX3C, TCF19, ATRAID, PRR34, PEX7, HSPBAP1, ALDOA, IREB2, RGL2, C1D, ENOSF1, RASSF2, MRPL13, PLD6, CCRL2, TONSL, COX16, MRPL11, DHDDS, ARIH2OS, NUP62,
ABCB6, PITPNM1, SASS6, PDLIM1, POU2F1, SYNRG, SREK1IP1, KMT5B, MED15, TDG, ZNF511-PRAP1, CCNB3, CCDC71, MAPKAPK3, TTC33, NCBP2, MRPS26, MRPL30, NLGN1, TRGV1, ZNF197, SLC9A1, LRRC40, BUB1B, MTMR2,
TMEM39A, EIF6, L3MBTL3, NT5DC2, ENHO, TRIM36, DPP7, GPSM2, MAP3K2, NUDC, VTI1A, GPM6B, FOSL2, MARS1, GRAP2, HGSNAT, FGFBP3, ZNF266, MAP1LC3B2, ELL, CCDC77, SLC25A28, LIPE, EXOSC6, CEP44,
RAB6A, POLR1D, QTGAL, INTS15, SYT4, ZBTB26, PCED1A, ACBD7, MAPK14, MS4A14, BZW2, ETNK2, SRGAP1, FXYD6, GTF2H3, IK, AOAH, NR1D2, RPL4, RAB2B, QRICH1, PTPN18, PSMB5, ZNF48, RGL4,
FBXO22, SLC6A8, KBTBD2, FUZ, ASAP1, MSS51, PARP16, PDE9A, MRPL49, LYRM4, DTX3, RAVER1, NDOR1, FKBP10, GPALPP1, PRELID1, HBS1L, SMC4, BEND6, SLC12A9, PTGES3, POLR3A, DTNB, RAB37, RGL1,
CCL1, ZBTB32, PLAUR, LAT, SEMA6C, QSOX1, CABLES1, ZNF430, ARHGEF37, HLF, SURF2, IARS2, POLG, ZNF587, MNX1, NAP1L3, HAUS8, EIF3B, RNF157, E2F8, ACTN1, MED25, ADCY9, SIPA1, HAUS3,
EFHD2, BTRC, PALS1, SELENOO, TUFT1, SCN2B, KSR1, ARK2N, HMX2, PRPSAP2, UBLCP1, CWF19L1, ZNF182, IQANK1, MRPL18, NOL11, MGAT5B, RNF20, PFDN5, PITX2, CEACAM16, PSMB4, NUP42, TOMM20L, LONRF1,
IL18RAP, FANCE, PCK2, SCO1, ECI2, AKIRIN1, RPS28, SAV1, RAB3A, PSTPIP2, C1QL1, ZNF177, CFAP410, MC1R, MTREX, IL6ST, MBD1, H4C1, PPP5D1P, TSPAN2, GSR, CCDC57, SPA17, ZNF519, KLHL28,
ZNF219, TUBGCP2, DPH3, SFTA2, CACNA1H, LRCH3, SPTBN4, DIMT1, FTH1, ID1, GLTP, ZNF561, ZNF586, THRA, CEP131, DNAAF1, USF3, ARL2-SNX15, EXOC1, SPRED3, BCHE, TRAPPC10, DGKE, TMEM14B, GPR148,
BMAL2, RHCE, DCTN4, RHOC, WHRN, SCLY, RPS2, C22orf23, KIF3C, RNASEH2C, RAET1G, FZD5, FARSB, DNAJB4, DCT, STOM, PM20D1, PLEKHO2, GAREM1, PTHLH, ZNF721, DIPK1C, JSRP1, DDX46, CMTM7,
TTLL9, TMOD1, RIMOC1, HDIP1, PTCD2, ADM, RLIG1, AARS1, COX7B, PPP2R3B, NEDD8-MDP1, SLC2A8, UHRF1, AHCYL1, EXOSC5, NAA16, GABRB3, N4BP1, TFPT, DHCR24, KBTBD11, LOXHD1, AMHR2, NUDT22, RPS25,
ERBB2, ALKBH1, GBF1, PHKA1, ADAM9, UBXN10, MRTFA, DUSP15, HCN2, TRIM62, FBXL6, IL34, PIGV, PDCD2, MRO, TGFBR2, PIGB, SIN3B, CEP104, SLC7A8, DPCD, TPM3, CNNM4, SMIM13, TRAPPC8,
GGT1, SYS1, UPK3BL1, DFFB, IGLV9-49, RPS15A, INCENP, ZNF621, FAM89B, DDX41, KCNK3, DNLZ, TRIM44, OPLAH, SVBP, ERG28, RPS27L, ZNF813, C12orf76, PCBP1, DKC1, MCAM, C1orf35, PSMD11, GOLGA5,
PXMP2, OGN, FAM131A, SKIC8, DUSP14, ENPP3, EXOC3L1, ACAD9, ECD, WDR36, ERP29, PGM1, RGS14, NAA38, FGD4, NOB1, C2CD2, SYT12, NLRP1, NAPEPLD, ULK3, SLC68A1, KLHDC3, KDM2A, S1PR2,
VIRMA, JPH1, EBP, ZNF496, DNAAF8, ACAT2, PHPT1, VKORC1, NABP2, CARD8, SVIL, CCM2, PIGY, UBE2Q1, SMAGP, TIMM8A, CNGA4, SLC22A5, ATP11A, C1QTNF6, MYO1B, MTFR1L, STK16, MAN2B1, STING1,
QTMAN, TRA2A, HAUS1, CCPG1, STAM2, CUX1, HEXIM1, STXBP3, NFYA, TOMM70, RFESD, EFCAB11, DSTN, MAGOH, DYNC1I2, ZNF700, GAD1, CBX4, TBC1D15, SYNGR3, H1-4, ANAPC16, BORA, RNF31, C1orf50,
ADCK5, SLC17A7, RCVRN, PUM3, TSPAN10, TBCCD1, RDM1, CFAP52, AMZ2, CCDC28A, SLC23A2, FAIM2, PDCD7, AGPAT2, MGAT2, ORC4, STAMBPL1, TMEM198, TTC24, SERGEF, PINLYP, GMPPA, EIF2B3, CREB3, DARS1,
ZNF382, ISM1, NOS3, AJUBA, EXOC4, LMF1, ZNF445, NTNG2, ALYREF, PLSCR1, SLC9D1, SRSF11, UPF3B, SLC39A13, CENPS-CORT, KCNK6, MCAT, KIAA0040, CWF19L2, C1orf122, R3HDM1, ZNF142, DCP1B, TTYH3, SLAIN2,
TIFA, CAB39L, LPCAT3, NPM1, GEMIN7, PRH1, RBCK1, VASP, HSP90AB1, CDC42EP4, CENPH, ACACA, RECQL4, TBCC, PHF8, NBL1, ALG9, NUP88, MSI2, MSMP, ZNF416, PNCK, RAB8A, CHUK, ETFDH,
CDK18, PSMG1, CSNK1G1, COL5A1, PIK3R5, ROR2, C15orf61, MYBPC2, DDX24, DCP1A, NME6, EMC10, HSPE1-MOB4, ZNF322, TSNARE1, SMCHD1, FAM86C1P, MRPS14, PIAS3, GUSB, MPG, TMEM135, BHLHE41, ACLY, UBE2D3,
CEP89, RFC5, RNF111, MYO1C, THNSL1, BZW1, NOTCH1, TAF8, ANKEF1, FBXO42, NVL, GCNT1, ZXDC, FAM228B, FBXO45, TMEM219, SH3GL3, PTCD3, HS1BP3, GPCPD1, NPHP3, PAQR4, GOPC, RABEP1, RPS4Y1,
FAH, YBX3, SEC22C, SLC20A2, TAMALIN, LCTL, AKR1B1, NRBF2, FAM20B, CDK11A, PSMD4, PPFIA4, IRAG2, CCDC106, WDR18, AIG1, KCNN4, GFI1, COQ6, TRMT1, BAG6, ADORA2A, CFAP97, CDK5, INSRR,
PSTPIP1, DGUOK, GDPGP1, CYBA, RAB3D, EXOC7, ZSCAN21, CBR4, ARPC5, HILPDA, PSMC3IP, SAP30BP, C11orf65, TANC1, IQGAP2, AP2S1, ZNF100, SWI5, TMEM106C, FAM20C, RNF212, C5orf47, COQ4, UBASH3A, HNRNPLL,
ZSWIM9, COMTD1, UBE2I, CENPB, LCN15, TMSB4Y, B3GNT2, OGA, SMAD4, USP19, FASTKD1, PPIP5K2, PRDM2, SCOC, THAP4, AMBRA1, C9orf40, ZNF503, CUL4A, CBX7, PLPP5, LASP1, PERP, CDC34, DMXL2,
SHC1, MCRS1, SLC9B2, CUL3, RBX1, FIP1L1, MR1, HK2, TNFRSF17, PSIP1, MICAL2, PSMD9, RAD23B, ZNF782, FAM76A, RPS3A, CAND1, BLTP1, HDGFL3, SMARCC2, MISO1, FBXO6, THEM6, SLC45A2, NHEJ1,
MYL6B, PHF3, DDIT3, TRMT13, TCEAL9, COX17, FBXL5, TSSC4, TM9SF4, BRK1, GSTM3, PRRT1, ADCY4, ATP9B, RBPMS, TTC31, DPYD, GCFC2, GALR2, UBXN2A, DDX17, IPO5, BRAT1, HMGCL, RBM4,
ZP1, ADSS2, MKRN3, STK25, CSTB, GDF1, ASB1, RPL12, EXOSC7, ZNF513, FBH1, ATP5ME, NUDT1, ZNF174, MICOS10-NBL1, CROT, OSBPL1A, INTS11, DTHD1, SLC25A17, ZNF107, CENATAC, BAZ1A, TMEM242, ATP6V1E1,
MEAF6, PMFBP1, BNIP3L, SEPTIN7, DDX31, PDCD5, CHCHD1, PSKH1, CUL1, GRPR, ASF1B, TFDP1, COG4, FBN1, EIF4G1, B3GAT3, SLC20A1, MISFA, AKAP7, SLC37A1, SLC12A4, ATM, CREBBP, GDPD5, MRPL33,
GSTO2, GPR68, MAP3K11, WDR37, HEG1, PITPNB, PRDX2, PUS7L, DDX19A, GAK, ABCF2, SERPINI1, NCOA5, JADE1, PLEKHG2, HSPA6, PEX14, MIPEP, POFUT3, ALDH1L2, FKBP5, RASSF5, KCTD18, C3orf18, COP1,
TCTN2, CHRNA5, ZNF507, SLC12A8, BCAT2, ATOX1, SMIM8, TXLNA, FBXO11, PRKACA, PPP1R12B, FAM133A, ZKSCAN8, MANBAL, PIGO, POU3F1, TM7SF2, LRIG1, ENTR1, HSCB, HYOU1, HINT1, MAP2K7, CASP9, ZNF440,
LMNTD2, UNKL, FBXO31, IRAK1, SERBP1, IARS1, DRG1, PAK6, RAB5B, SSU72, WDR45B, IBTK, MIER2, MAPK8IP3, ACTR5, NT5C3A, ABCA7, CSNK1D, TUBA1A, SNRPN, UBQLN4, FMC1, C6orf52, PSTK, TCEA1,
IER3, MRTFB, LRGUK, RMC1, SMOC1, MRPS7, AP4E1, ISYNA1, RPL31, STX12, N4BP2L2, TBC1D5, AAAS, PRMT7, AVL9, MX1, FXR1, BORCS8, ZNF280B, ZDHHC18, GLRA1, KBTBD6, EFR3A, RHPN1, ZNF326,
BCL9L, TTC13, NINL, PRR14, PRAME, PLXNB3, CNOT8, BBC3, TMEM221, CEP76, TLE6, PTPRS, KIF11, PAICS, GPAT4, PRR11, NDC1, RAC3, MINPP1, MNT, ABCE1, SPPL2B, XPA, SMARCE1, MIDEAS,
LRR1, PFDN1, ZNF442, TMC6, PCF11, KCTD14, PTPN23, RNF115, CCDC183, RRP9, ENDOD1, PTBP2, CAT, UBN2, EXOSC1, TPM4, PFKFB4, FXYD7, VLDLR, CDC37, GALNT11, AP1G1, TWF2, DLAT, AGPAT3,
TP53RK, DCTD, ZUP1, PORCN, CMPK2, PGRMC1, CDC25C, CDADC1, ANXA2, YIPF6, CERK, SND1, ZNF852, FSD1L, SYNE2, AGAP3, FRAT2, ZNF133, SP100, SLC25A16, TEFM, TXLNB, NKIRAS1, ZFTRAF1, RTN4,
TSPAN14, FGFR3, ZNF117, KLHL27, ZNF101, HMBOX1, FUS, PLXNA3, RNASE2, C2CD5, ADCY3, CEACAM1, CCDC78, ASTN2, CIAO2A, GANC, TRNAU1AP, AAMP, CHM, BTLA, MSTO1, MCF2L2, ABCC4, SCYL1, RALGPS1,
LRRFIP2, LYPLA1, SLC16A3, ARMC6, ZNF786, ABHD2, PTMS, SMIM12, TP53TG5, KLHDC1, INTS9, RNF149, PRMT5, SKIC3, LARP4, WDSUB1, RSAD2, SEL1L, NSMCE1, SGCB, SHMT1, ABTB1, ZNF713, RBM12B, H2AC12,
BCL2L1, BBS10, RELL2, IPO7, ZNF524, FOXK1, INPP5B, ITGB5, FGF9, RASD1, DTX4, ERO1A, NUDCD3, GORASP2, ZPR1, ITLN2, ZC3H3, SLC38A2, CREB5, ANKRD9, SUMO1, ZNF497, SLC27A1, ZBTB34, SNAI1,
VEZT, PSMC6, MYLIP, VIPAS39, SPIDR, ZC3H11A, RELT, LSM10, PYGB, LAPTM5, ZSCAN10, UTP15, RND2, PSMC3, PECAM1, LATS1, SMCO4, E2F1, RTN2, TMEM101, DDX18, TIPARP, MEX3D, PEMT, TMEM145,
ABR, ANKRD11, DPH7, ZBTB17, FAM43A, DCAF11, EME2, RELA, MTHFD2, GATAD2B, SLC4A4, CGAS, CLBA1, PROKR1, GCH1, NR1H3, CFAP251, DIAPH3, RICTOR, GLB1L, SLC75A1, TNRC6A, PAFAH1B2, SUCO, STRN,
LIMD1, C6orf136, TSACC, KRAS, HYI, SLC25A29, CADM1, TMEM248, KBTBD7, NF1, DNAJB1, TET3, DHRS12, MLLT1, GOLGA3, PDE10A, PHF6, RELB, VPS25, BLOC1S5, NLRC3, NCOA4, TCF25, HOXD12, SLC39A8,
ACOX2, HOXC10, SLC35F6, NREP, CREB3L1, STX1A, TMEM184C, SPIN4, SIRT4, PCM1, CENPS, DVL1, HSPBP1, FGGY, MPZL1, RNF32, CCDC157, ZNF324B, BAP18, STARD9, MANSC1, VSIG10, ADCYAP1, SPOP, VARS2,
RIOK2, NUP85, WDR81, RNF208, TMEM138, VRK3, GINS1, TSSK3, MRPS24, ANKRD33B, DNER, SMAP1, NARS1, TP53, ZNF121, HNRNPA1, OAS1, TEX14, FOXO3, TMSB4X, PCNX2, NUP188, TIGD3, TBC1D9B, RBM15B,
SUGT1, MYCBPAP, TMEM87A, KDM8, B4GALT1, CD81, IFNAR1, ZNF585A, CNEP1R1, GSTZ1, TMEM256, SMG8, IRF2, BRPF3, DCAF16, TRMT6, SNRPA, CCDC71L, STXBP1, CDKN1A, USP15, RBM41, PIH1D2, KCTD5, ZC3HAV1L,
CATSPERD, SFXN4, FUT8, TM2D1, XRCC2, DIXDC1, TANK, LRRIQ3, KCTD17, FHOD1, DDX42, UXT, ATL1, KCMF1, ADCK2, BST2, AKR1D1, ARGLU1, METTL25B, TBL3, CCNDBP1, GDF11, SMARCAL1, QARS1, XKR9,
MFGE8, ZBED3, FAF2, LYSET, TSPYL2, UBE3B, LRRN1, MED9, MTHFD1L, ZBTB18, FAM53B, MRPS11, DERL1, BCL7B, NCOA6, NDUFS2, HLA-B, ARNT, SLC5A3, OR4D9, PARP11, FEM1B, GABARAP, SCCPDH, RGS9BP,
PIGM, HSD17B14, POLR1G, RILP, FAM168B, WASHC2C, TAF7, KDM3A, MFSD1, ELAPOR1, TIPRL, IGF2BP2, UBXN7, RIPK1, TRMT61A, WDCP, KLRG2, CWC25, RGS19, GAN, ITM2A, CCDC138, U2AF2, UBTD1, SIRPG,
SMIM7, MAP2K3, ATP6V1C1, DDX50, CYRIB, SYT7, STX5, CCDC85C, NSUN4, CMC1, ITPKC, MAF1, CDK2, NUBP2, PYCR1, AKAP10, MTRFR, PGPEP1, AFG3L2, TSPAN33, SPSB1, ZDHHC20, MICU2, TPPP, ENPP4,
IQCK, IFFO1, CLCN2, GM2A, HMGN2, PDCL, ZNF425, PTBP3, LMBR1, ARPP19, ZNF606, HAS2, PIGP, NPDC1, RNF216, TRIM33, B3GALT6, POLR2M, FBXO46, KPNA5, ALDH6A1, MYRF, SLC44A1, ZDHHC23, MELTF,
SULT6B1, DISC1, RALA, ZNF316, RAP1GAP2, TMEM69, COMMD3-BMI1, TBCD, RAPH1, FZD9, RAB7A, OGFOD1, OSCAR, CCDC102B, STATH, SCN2A, NANOS1, TCEA2, COX18, PGK1, PDK2, ZNF136, ATG5, DNTTIP2, ELOVL3,
SLC25A40, KLF6, LZIC, ATG12, APOO, BLTP3A, SYNGR4, SRP68, ZFAND3, POC5, PRR19, IQUB, CLYBL, FOXJ3, LRPPRC, WFS1, CASC3, USP48, CUEDC1, AP3M2, TNS3, NAGA, INKA2, NUP98, PTRHD1,
SPIN2B, DRC11L, ZNF830, SAMD12, INPP4A, DNASE1L1, EZH2, TCERG1, MRPL24, TLCD4, PDXDC1, ZNF282, TMEM268, PGBD2, PYGO2, NLE1, ATG9A, UTP23, ABCC12, DUSP7, ST6GAL1, XKR5, FBXL17, RHBDD1, SNX29,
GNB4, COPE, DIPK2A, VPS53, BPIFB4, ST6GALNAC3, XTBD1, NCAPG2, TCF3, FGF22, TNFRSF13B, POC1B-GALNT4, IFRD2, TPT1, IRS1, ZNF35, SAP18, PPM1G, URGCP-MRPS24, SLC39A14, VWA7, NEK8, IL16, ITGA6, SOAT1,
CCDC146, WDR91, PABPC1L, SMCR8, LDAH, ZDHHC17, SLCO3A1, DEXI, DNAJA2, ATP6V0B, OSBPL8, OSGIN2, CDCA2, ATRN, HBP1, ZNHIT3, UTP14A, SLC25A4, RDH11, NR4A1, CLUH, ASB8, SS18L2, MCM4, WNT10A,
REXO2, ZNF235, CENPE, NPW, PCDHB7, TERF2IP, RAD23A, PLEKHA5, KDELR2, COTL1, BTN2A1, PKNOX1, CMTM4, CYC1, DBNDD2, APOL6, SHISA2, ZW10, RNF7, CFAP184, CNTD1, CCDC177, FEZ1, GPR161, METAP1,
ANKRD50, ATE1, GPS2, SNX24, HNRNPDL, BNIP3, LLPH, HDAC3, KLHDC4, GEMIN6, NNT, MGAT4B, VPS45, ASPHD1, GNB2, RALGAPB, MRPL47, SLC25A33, CTNNBIP1, CASTOR1, EID1, SRSF5, DDX11, PDXK, MTTP,
FEM1C, SNRPB2, NAPA, CTNS, NUP155, CBX3, GJC1, IFT22, EDF1, ISCA2, CSPP1, VGF, RBMX, TMEM70, SERINC3, SET, ATXN2, ZNF408, CCDC196, MT1X, KTI12, DIO1, ERCC2, ATF3, ETS1,
EIF2AK4, CCNE1, NOS1AP, AKT1S1, CMTR1, KIF1B, PLA2G4B, PSMC1, RIT1, RRP36, PRMT9, RTF2, CRYZL1, ZBTB45, SPTB, PPP2R2D, SLC36A4, MROH8, NOC2L, CPSF7, PIGQ, EEF2, KRCC1, RBFOX2, PPP1R35,
UNC13D, RAB44, EPB41L4B, TAF6L, TMEM230, RCCD1, ANAPC1, SEC14L1, PSMD13, BBS2, ALKBH8, SLC16A10, AGFG2, THOC1, COQ9, SRGN, NUMB, ATP5PO, RAI14, ALS2, FMR1, ZNF222, APBB3, NEMF, SWSAP1,
NAPB, MPP2, NUB1, ZC3H12C, ZNF417, CCL3, CALCOCO1, COQ8A, FBL, M6PR, DR1, PPP1R16B, OSTF1, IFI16, TST, SPRY1, POLR3B, PIR, GPX1, WBP1L, IGHV1-3, MICALL2, RASA1, RASL11A, SPATA2,
CYFIP2, NPAS1, TBL2, STX17, HNRNPUL2-BSCL2, IL7R, HELLS, PSMB10, GAB1, HSD11B1, NUFIP2, MED8, ORC1, AP2A1, UQCC5, SNAPC4, CHKA, EXO5, MDC1, S100A14, TRMT11, GRPEL1, TCIRG1, CDIP1, KIF9,
GOSR1, MYO19, MKNK2, PRCC, RNF227, PEG10, MMACHC, PIGA, DSN1, CDK10, DOCK3, PCGF1, TRMT10C, ZDBF2, CSMD3, CCDC91, TIGD5, APLP1, ARHGEF9, HJV, NFAT5, PRKN, SACS, ZNF202, PISD,
MZT2B, CNOT12, DBN1, KRTAP5-10, GPR171, PTTG1IP, ZNF180, C6orf89, SH3GL1, PARK7, MCM2, NUP160, CEBPE, PAQR8, SPC25, ZYG11B, GXYLT2, LRP6, MAP3K7, ZMYND8, MID1IP1, APBB2, EPC1, HIVEP3, LEMD2,
ASPH, POLDIP2, MYBL2, SACK1D, LRATD2, POMP, TJP2, SLC39A7, WASHC2A, FOSB, MND1, CREB3L4, RAP1GAP, NOXO1, STRIP1, CYB561, FHIP1A, NDUFA13, FKRP, EPS15, COG1, MAP7D1, RASGEF1B, CHN2, ANXA2R,
PARPBP, TRAP1, SHF, TSLIG3A, EHD4, MAMSTR, EPHA3, MOB3C, SHISA5, RCAN1, CCDC181, S100A5, RAD51C, APPBP2, RIC8A, POLA1, KAT14, ZHX1, CYBRD1, HPS4, KRABD4, CCDC102A, DYM, ARSK, COL6A1,
MAPDA, EIF2AK2, PCMT1, ONECUT1, SMG5, GNGT2, ATP5PF, TPRN, SERPINE1, STX8, CLTB, THUMPD1, MRPS18B, MMAB, C2orf68, NUDCD2, HSF1, ZNF597, FBXO25, SPATA20, SOCS3, RTEL1, FRMD8, ZNF181, SLC16A11,
FBXO38, ANKFY1, ANKRD36B, RMND5B, RNF103, DOK2, MYO1F, OR10T2, SLC22A23, HTATSF1, TCEAL8, OGG1, UBQLN2, EHBP1L1, BKGD, EXO1, ANKRD13B, SIX5, N4BP2, PAM, TBC1D24, SEH1L, LRP3, FBXO9, B4GALT5,
TYW3, TAOK3, ATP2A3, CDCA7L, TBXAS1, IGFBP3, RRS1, TEX2, TAFAZZIN, GNPTG, RABGAP1L, CAAP1, NOTCH3, TRAV12-1, FRG1, KDM4A, AP3S2, CEP295NL, ASAP2, MYO5B, PEX2, ELAVL1, CDAN1, ACBD6, TGFA
